Organism: Homo sapiens
Source: miEAA, miRWalk GO mature

microRNAs (4):
hsa-miR-24-3p, hsa-miR-375-3p, hsa-miR-26b-5p, hsa-miR-708-5p

microRNA set: GO0019227 neuronal action potential propagation
